Disease: autosomal recessive spinocerebellar ataxia 13
Species: Mus musculus
Database: Alliance of Genome Resources disease annotations
Description: An autosomal recessive cerebellar ataxia that is characterized by delayed psychomotor development beginning in infancy and that has material basis in homozygous mutation in the GRM1 gene on chromosome 6q24.
Identifier: DOID:0080062
Synonyms: SCAR13
Parent terms: is a autosomal recessive cerebellar ataxia
Evidence codes: IEA electronic annotation; TAS traceable author statement

Associated genes (1):
- Grm1 (glutamate receptor, metabotropic 1): implicated, TAS (Grm1<crv4>) PMID:16964410 | implicated via orthology, IEA based on GRM1 (Hsa)
